Organism: Homo sapiens
Source: Enrichr library BioPlex 2017
Set type: proteins that physically interact with the named protein or belong to its complex
Resource: http://bioplex.hms.harvard.edu/

Genes (19):
- BROX (BRO1 domain and CAAX motif containing)
- FZD10 (frizzled class receptor 10)
- CHRM4 (cholinergic receptor muscarinic 4)
- HTR2C (5-hydroxytryptamine receptor 2C)
- RAN (RAN, member RAS oncogene family)
- AKIRIN2 (akirin 2)
- ADORA3 (adenosine A3 receptor)
- H2AX (H2A.X variant histone)
- SIGLECL1 (SIGLEC family like 1)
- MACROH2A2 (macroH2A.2 histone)
- TNFSF13B (TNF superfamily member 13b)
- KLHDC2 (kelch domain containing 2)
- COMTD1 (catechol-O-methyltransferase domain containing 1)
- PNKD (PNKD metallo-beta-lactamase domain containing)
- PTGER3 (prostaglandin E receptor 3)
- CHRM3 (cholinergic receptor muscarinic 3)
- PACC1 (proton activated chloride channel 1)
- H2BC1 (H2B clustered histone 1)
- VTI1B (vesicle transport through interaction with t-SNAREs 1B)

Gene list: IPO9
